common variable immunodeficiency 12
Xenopus laevis, Alliance of Genome Resources disease annotations

A common variable immunodeficiency that is characterized by recurrent infections and associated with hypogammaglobulinemia and that has material basis in heterozygous mutation in the NFKB1 gene on chromosome 4q24.

Identifier: DOID:0081154
Synonyms: CVID12; NFKB1 deficiency; NFKB1-RELATED CONDITION; NFKB1-RELATED DISORDERS
Parent terms: is a autosomal dominant disease; is a common variable immunodeficiency
Evidence codes: IEA electronic annotation

Associated genes (2):
- nfkb1.L (nuclear factor of kappa light polypeptide gene enhancer in B-cells 1 L homeolog): implicated via orthology, IEA based on NFKB1 (Hsa)
- nfkb1.S (nuclear factor of kappa light polypeptide gene enhancer in B-cells 1 S homeolog): implicated via orthology, IEA based on NFKB1 (Hsa)
